Gene set: HESCHLS GYRUS MORPHOLOGY
Species: Homo sapiens
Database: Enrichr library GWAS Catalog 2025
Set type: genes mapped to variants associated with a trait
Resource: https://www.ebi.ac.uk/gwas

Genes (34):
- TNFAIP8 (TNF alpha induced protein 8)
- SLC38A11 (solute carrier family 38 member 11)
- CCDC149 (coiled-coil domain containing 149)
- KNSTRN (kinetochore localized astrin (SPAG5) binding protein)
- MYOM2 (myomesin 2)
- DSE (dermatan sulfate epimerase)
- TMEM18 (transmembrane protein 18)
- VPS8 (VPS8 subunit of CORVET complex)
- FBN2 (fibrillin 2)
- ARAP2 (ArfGAP with RhoGAP domain, ankyrin repeat and PH domain 2)
- RTF2 (replication termination factor 2)
- SLITRK1 (SLIT and NTRK like family member 1)
- DDIT4 (DNA damage inducible transcript 4)
- FDFT1 (farnesyl-diphosphate farnesyltransferase 1)
- BNC2 (basonuclin zinc finger protein 2)
- CD28 (CD28 molecule)
- METTL4 (methyltransferase 4, N6-adenosine)
- KLF12 (KLF transcription factor 12)
- MED12L (mediator complex subunit 12L)
- ZNF804B (zinc finger protein 804B)
- KALRN (kalirin RhoGEF kinase)
- PRKCA (protein kinase C alpha)
- PCNX1 (pecanex 1)
- DCBLD2 (discoidin, CUB and LCCL domain containing 2)
- COBLL1 (cordon-bleu WH2 repeat protein like 1)
- TMEM121B (transmembrane protein 121B)
- ACAA2 (acetyl-CoA acyltransferase 2)
- FAM209A (family with sequence similarity 209 member A)
- DTNB (dystrobrevin beta)
- SMIM13 (small integral membrane protein 13)
- IL17RA (interleukin 17 receptor A)
- SH3BP5 (SH3 domain binding protein 5)
- GCNT7 (glucosaminyl (N-acetyl) transferase family member 7)
- POU3F4 (POU class 3 homeobox 4)
